Compounds and their targets, DGIdb
Organism: Homo sapiens

PMID25726713-Compound-44: SMO (TTD)
PMID25726713-Compound-62: SMO (TTD)
PMID25726713-Compound-63: SMO (TTD)
PMID25726713-Compound-64: SMO (TTD)
Pyrimidine derivative 22: SMO (TTD)
PMID25726713-Compound-14: SMO (TTD)
PMID25726713-Compound-16: SMO (TTD)
PMID25726713-Compound-19: SMO (TTD)
PMID25726713-Compound-21: SMO (TTD)
PMID25726713-Compound-28: SMO (TTD)
PMID25726713-Compound-36: SMO (TTD)
PMID25726713-Compound-39: SMO (TTD)
PMID25726713-Compound-46: SMO (TTD)
PMID25726713-Compound-57: SMO (TTD)
PMID25726713-Compound-58: SMO (TTD)
PMID25726713-Compound-61: SMO (TTD)
Pyrimidine derivative 19: SMO (TTD)
Pyrimidine derivative 20: SMO (TTD)
Isoflavone derivative 9: SMO (TTD); GLI1 (TTD)
Isoflavone derivative 2: SMO (TTD); GLI1 (TTD)
Isoflavone derivative 3: SMO (TTD); GLI1 (TTD)
Isoflavone derivative 4: SMO (TTD); GLI1 (TTD)
Isoflavone derivative 5: SMO (TTD); GLI1 (TTD)
Isoflavone derivative 8: SMO (TTD); GLI1 (TTD)
Isoflavone derivative 1: SMO (TTD); GLI1 (TTD)
Isoflavone derivative 6: SMO (TTD); GLI1 (TTD)
Isoflavone derivative 7: SMO (TTD); GLI1 (TTD)
PURMORPHAMINE: SMO (agonist; DTC, GuideToPharmacology)
PATIDEGIB: SMO (inhibitor; CIViC, ChEMBL, GuideToPharmacology, TALC); FLT3 (JAX-CKB)
GLASDEGIB MALEATE: SMO (inhibitor; ChEMBL)
TALADEGIB: SMO (inhibitor; ChEMBL, GuideToPharmacology, MyCancerGenomeClinicalTrial, TTD)
GLASDEGIB: SMO (inhibitor; ChEMBL, GuideToPharmacology, TALC, TTD); MTOR (TTD); FLT3 (JAX-CKB)
TAK-441: SMO (inhibitor; ChEMBL, TTD)
BMS-833923: SMO (inhibitor; ChEMBL, TTD)
LEQ506: SMO (inhibitor; ChEMBL, TTD)
MRT-92: SMO (inhibitor; GuideToPharmacology)
AZD8542: SMO (inhibitor; GuideToPharmacology)
BMS-33923: SMO (inhibitor; TALC)
GSA-10: SMO (modulator; GuideToPharmacology)
WJYK50: SMPD1 (inhibitor; GuideToPharmacology)
